glycine-tRNA ligase activity
Saccharomyces cerevisiae S288C, Gene Ontology annotations

Catalysis of the reaction: ATP + glycine + tRNA(Gly) = AMP + diphosphate + glycyl-tRNA(Gly).

Identifier: GO:0004820
Synonyms: glycyl-tRNA synthetase activity
Parent terms: is a aminoacyl-tRNA ligase activity
Aspect: molecular function
Evidence codes: EXP inferred from experiment; IBA biological aspect of ancestor; IDA direct assay; IEA electronic annotation; IGI genetic interaction; IMP mutant phenotype; ISS sequence or structural similarity

Genes annotated directly (2):
- GRS2 (putative glycine--tRNA ligase): enables, IDA PMID:21877692; IDA PMID:22438917; IGI with GRS1 PMID:22438917; EXP PMID:23816885; 3 more
- GRS1 (glycine--tRNA ligase): enables, IMP PMID:10874035; IDA PMID:21877692; EXP PMID:23816885; IEA; 2 more
